GO term: sympathetic neuron axon guidance
Species: Rattus norvegicus
Database: Gene Ontology annotations
Description: The chemotaxis process that directs the migration of a sympathetic neuron axon growth cone to a specific target site in response to a combination of attractive and repulsive cues.
Identifier: GO:0097492
Synonyms: sympathetic neuron axon pathfinding
Parent terms: is a axon guidance
Aspect: biological process
Evidence codes: IEA electronic annotation; ISO sequence orthology

Genes annotated directly (5):
- Mef2c (myocyte enhancer factor 2C): involved in, ISO
- Ednra (endothelin receptor type A): involved in, ISO
- Plxna4 (plexin A4): involved in, IEA; ISO
- Ece1 (endothelin converting enzyme 1): involved in, ISO
- Edn1 (endothelin 1): involved in, IEA; ISO
